microcephaly, epilepsy, and diabetes syndrome 1
Rattus norvegicus, Alliance of Genome Resources disease annotations

A microcephaly, epilepsy, and diabetes syndrome that has material basis in homozygous or compound heterozygous mutation in the IER3IP1 gene on chromosome 18q21.

Identifier: DOID:0070830
Synonyms: IER3IP1-RELATED CONDITION; MEDS1
Parent terms: is a microcephaly, epilepsy, and diabetes syndrome
Evidence codes: IEA electronic annotation

Associated genes (1):
- Ier3ip1-ps1 (immediate early response 3 interacting protein 1, pseudogene 1): implicated via orthology, IEA based on IER3IP1 (Hsa)
